# impaired discrimination learning

Organism: Rattus norvegicus
Source: Rat Genome Database, Mammalian Phenotype annotations

impaired ability to exhibit a differential response to different stimuli that is achieved by the reinforcement of the desired response for each particular stimulus

Genes whose perturbation gives this phenotype (1):
- Nrxn1 (neurexin 1): PMID:25420124

Identifier: MP:0012296
Parent terms: is a abnormal discrimination learning; is a impaired learning
